ESX1 (ESX homeobox 1)
Homo sapiens, ChEA3 tissue library, all tissues

Content: genes co-expressed with the factor in samples of this tissue

Co-expressed genes (300):
RPS8, RP11-392O18.2, HINT1P2, AC069154.4, RPS7P13, RPL36A-HNRNPH2, CTD-2574D22.6, PCNAP3, DNAJC19P9, HOXA11, FTLP15, RP11-84O12.2, TIMM9P2, EEF1B2P2, RPL36AP26, CNOT6LP1, EIF5P1, HOXD13, PDCD5, RP11-425L10.1, SAP30, RP11-286H14.4, HTR5BP, RPS28P7, HNRNPA1P53,
PCGF7P, RP5-1106E3.1, AC003006.7, RP11-6J24.3, HNRNPA1P46, CCT5P2, HNRNPA1P57, BTF3P7, COX4I1P2, NUP62CL, RPL17P22, RP11-192C21.1, FDX2, RP11-1046B16.1, RPL36A, WDR77, NACAP8, SNRPGP9, DNPH1, CMTM8, YIPF2, RP11-36C20.1, NDUFB10, CIMIP2A, MTHFS,
BOLA2B, RP11-229A12.2, RP11-501C14.7, COMTD1, DPH1, AC008065.1, RPS4XP2, BOLA3, KB-1247B1.1, POP7, GLRX2, RPS7, HOXA9, RPS4XP9, HDDC2, GATC, NDUFS6, MRPL58, C15orf61, THAP1, SETP22, CTB-63M22.1, AC091654.7, MRPL36, RP11-1085N6.1,
RP11-113C12.2, CDKN2A, AC016739.2, COX5A, NDUFAF8, WHR1B, TXNP1, RP3-406A7.1, RPL37A, MZT2B, EXOSC2, LOC102724594, ADCK2, RP4-778K6.1, EIF3K, RPL23, NDUFS5P3, TIMM13, RPL7AP33, PAGR1, AP000568.2, RP11-692N5.2, NDUFAB1, NME2, PIN4P1,
COA6, TLCD3A, SNRPF, RP3-507I15.1, DUT, RPL12P32, DTYMK, RCC1L, KRT8P36, MED11, RPS26P56, PDCD5P1, RP11-302B13.1, TCOF1, CCNQ, RPS2, RPS21, MRPL52, RPL38, CHCHD10, AC007618.3, RP11-46I8.1, GMNN, LA16C-17H1.3, NACA3P,
PCOTH, RPL3P4, TXNP4, RPSAP73, RPL12P25, GOLGA2P10, MYCBP, TOMM40, CENPM, RP11-401L13.4, RPL12P47, RPL29P30, RP11-352E6.2, POLR3H, TBCAP2, LSMEM2, MRPS7, NOL7, TIMM23, MRPL41, PDCD5P2, RP11-312J18.5, SREK1IP1, MTND1P23, RWDD1,
RP11-290O12.1, HES4, PMS2P9, ISL2, RP11-430C1.2, CHCHD1, PSMD4P1, RPS2P2, UQCRH, FLAD1, GCSH, RRP1, JTB, MRPS24, RPL7AP3, CTD-2375G15.1, RPS15, HOXA5, HSPD1P5, CHCHD2, RPL35, PDCD2, CTD-2161E19.1, CENPW, C22orf39,
NUDT1, MGME1, SLC29A3, RP11-560I19.2, YDJC, TMEM69, NT5M, RPL36AP29, FAM186B, THUMPD2, DNAJC19, RP1-37E16.12, MT-ND1, SNRPA1, FAM86DP, RP11-277B15.1, DDT, TUSC1, RPS10, RPL23AP17, RPL23AP94, CTB-79E8.3, RPL36AP13, REXO4, AC097713.5,
HOXA10, PSMG1, SOD1, MORF4L1P5, SAP18P2, RP11-242C24.2, MXD3, SNRPGP10, RP11-452G18.2, RP11-3J10.7, EEF1A1P33, LL0XNC01-131B10.2, RPUSD3, ZMYND19, C1QBP, CYSRT1, FABP5P11, RP11-126D17.1, GAL, RPL12P18, LRIT3, AC005786.3, POLR2F, RPS21P4, RP11-963H1.1,
CMSS1, RP11-577H5.1, MRPL14, RP11-312J18.3, UBE2M, AC004938.5, RPL15P21, HSPE1P5, RP11-458I7.1, FAM177B, CRYGD, RANBP1, PFDN2, IFRD2, ROMO1, GNL2, PHB1, FBF1, NOC4L, LDHAP5, ERICH5, RPS4XP13, DCUN1D2, RP11-77G22.2, RPS17P5,
SMPD2, RPL13AP5, RPL31P59, TOMM6, TMEM161A, NAA10, GADD45GIP1, RPL23AP65, PDCD2L, C19orf81, MT-CO3, RP1-146I3.1, FAHD2B, LRFN3, CTD-2287O16.1, CCDC137, SCNM1, RP11-83M16.3, RPL27AP5, MRPL38, FAIM, RP11-20O24.4, RPL10AP3, RPS7P10, B9D1,
RRP1B, ARMC7, SRM, PIN4, HNRNPA1P18, RP3-476K8.4, LAGE3, CLPP, ITPKA, RP5-827C21.1, CTD-2323K18.2, CHPT1, POLE4, NABP2, NENF, AC004057.1, AC007192.4, RPL31P63, GAPDHP60, COX5B, NELFB, AURKAIP1, SEC13, RPL31P49, HCCS
